# hsa-miR-1302

Organism: Homo sapiens
Source: Harmonizome dataset TargetScan Predicted Conserved microRNA Targets
Set type: microRNA
Association: target gene-microRNA associations predicted using conserved miRNA seed sequences
Measurement: association by computational motif search

Genes (133):
SLC35E3, VSNL1, ZRANB1, FGFR2, RUSC1, CALM3, DOCK3, SMAD2, CELF1, PLEKHS1, CTBP2, GCSAM, PDK3, UBA6, PSMC4, SLC28A3, USP48, ACSL6, EXT1, DUSP3, MAP2K3, MCAM, APOA4, ANKRD52, TYRO3,
NKD1, CDK19, TRAF4, AKAP6, CCDC32, GMEB1, AFF1, HUWE1, SZRD1, VAMP1, KANK4, ARHGAP32, PJA2, PAN2, EYA3, YWHAZ, NRK, OST4, KRR1, ELOA, LHX6, SLC25A43, STAC2, SLC4A4, MRPL35,
LIN28A, VPS54, HMGA1, TMEM106B, CTPS1, POU4F1, UBAP2L, UBXN1, SCN4B, TNPO3, DNAAF9, SEMA5A, TMEM258, USP15, TRPS1, HNRNPA3, CACNA1B, NPTX1, FBXO11, RUSC2, GLG1, ATRX, UBN2, CBL, RPS6KA3,
NR3C2, RHO, SYNC, VAPA, RETREG2, MMAB, MRPS25, ZIC1, EIF4E3, ENSA, FBXO28, ZDHHC9, RASL10B, STIM1, ZNF2, SMCHD1, KCNK3, STAMBP, FAM120C, RIOX2, MXD1, TMEM164, KDM7A, STRBP, CACNA1C,
ONECUT2, LIMD2, SORBS1, ENTPD1, GPA33, C2CD2L, GRIK3, MED1, ZNF740, MAST3, RAD23A, FBXO41, SOCS3, GLIS2, RIMS3, KCNN3, ZNF704, GFRA1, RANBP10, BACE1, MIDEAS, BICD2, CNP, KCNS1, MDGA1,
CALN1, SMAD4, FLT1, MEF2D, MTF1, CBX5, ABHD2, BMP8A

Link: http://www.targetscan.org/cgi-bin/targetscan/vert_70/targetscan.cgi?mirg=hsa-miR-1302
